# Control of immune tolerance by vasoactive intestinal peptide

Organism: Homo sapiens
Source: miEAA, miRPathDB WikiPathways mature

microRNAs (5):
- hsa-miR-106a-5p
- hsa-miR-146a-5p
- hsa-miR-21-5p
- hsa-miR-29b-3p
- hsa-miR-503-3p
